# endoplasmic reticulum-plasma membrane contact site

Organism: Drosophila melanogaster
Source: Gene Ontology annotations
Aspect: cellular component
Evidence codes: IBA biological aspect of ancestor; IDA direct assay; ISS sequence or structural similarity

A contact site between the endoplasmic reticulum membrane and the plasma membrane, structured by bridging complexes.

Genes annotated directly (4):
- CG8671 (uncharacterized protein): is active in, ISS PMID:41746219
- Stim (Stromal interaction molecule): part of, IDA PMID:36952540
- hob (hobbit): located in, IDA PMID:34415038
- GramD1B (GRAM domain containing 1B): is active in, IBA

Identifier: GO:0140268
Synonyms: endoplasmic reticulum-plasma membrane contact junction; EPCS; ER-plasma membrane contact site; ER-PM contact site
Parent terms: is a organelle membrane contact site
